Set: STE24
Species: Saccharomyces cerevisiae
Database: YeastEnrichr library PPI Hubs BioGRID 2018
Set type: interaction partners of the named gene

Genes (54):
- AGP1 (amino acid transporter AGP1)
- ALG11 (alpha-1,2-mannosyltransferase ALG11)
- ARE2 (sterol acyltransferase)
- AVT4 (Avt4p)
- BFR1 (Bfr1p)
- BSD2 (Bsd2p)
- CAN1 (arginine permease CAN1)
- CHS3 (chitin synthase CHS3)
- CHS7 (Chs7p)
- COS8 (Cos8p)
- CSG2 (mannosylinositol phosphorylceramide synthase regulatory subunit)
- DHH1 (DExD/H-box ATP-dependent RNA helicase DHH1)
- ELO1 (fatty acid elongase ELO1)
- EMC5 (Emc5p)
- EMP24 (Emp24p)
- ERG11 (sterol 14-demethylase)
- ERG25 (methylsterol monooxygenase)
- FUN26 (nucleoside transmembrane transporter FUN26)
- GAS3 (putative 1,3-beta-glucanosyltransferase)
- GPI2 (phosphatidylinositol N-acetylglucosaminyltransferase)
- GPI8 (GPI-anchor transamidase)
- HEK2 (Hek2p)
- HIP1 (histidine permease)
- HSP104 (chaperone ATPase HSP104)
- IPK1 (inositol pentakisphosphate 2-kinase)
- ISW1 (chromatin-remodeling ATPase ISW1)
- MPS2 (Mps2p)
- NCP1 (NADPH--hemoprotein reductase)
- PAT1 (deadenylation-dependent mRNA-decapping factor PAT1)
- PHO84 (phosphate transporter PHO84)
- PMP2 (proteolipid ATPase)
- PMT7 (putative dolichyl-phosphate-mannose--protein mannosyltransferase)
- POM34 (Pom34p)
- PPZ1 (salt homeostasis regulator)
- RPN1 (proteasome regulatory particle base subunit RPN1)
- SAM3 (bifunctional polyamine/amino acid permease SAM3)
- SCS2 (phosphatidylinositol-binding protein SCS2)
- SEC63 (protein-transporting protein SEC63)
- SEC66 (Sec63 complex subunit SEC66)
- SEC72 (Sec63 complex subunit SEC72)
- SND3 (Snd3p)
- SPC1 (signal peptidase complex subunit SPC1)
- SSH1 (Ssh1p)
- TNA1 (Tna1p)
- TSC13 (trans-2-enoyl-CoA reductase (NADPH) TSC13)
- TVS1 (Tvs1p)
- VBA2 (Vba2p)
- VPS73 (putative sugar transporter)
- WBP1 (dolichyl-diphosphooligosaccharide-protein glycotransferase)
- WHI3 (mRNA-binding protein WHI3)
- YHL042W (uncharacterized protein)
- YHR140W (uncharacterized protein)
- YIL171W (pseudo)
- YPC1 (phytoceramidase)
